Organism: Homo sapiens
Source: ChEA3 tissue library, skin
Content: genes co-expressed with the factor in samples of this tissue

Co-expressed genes (300):
IAPP, GP2, TMEM191C, LILRA2, MOGAT3, OR7D2, CCDC27, RP1-34L19.1, CTC-543D15.1, MARCKSL1P2, USHBP1, SLC13A5, DGKB, RP11-229P13.2, MYH7B, PRSS40A, CTB-134H23.3, OTUD6A, COX6B2, ACSL6, KB-1980E6.2, SLC36A2, PDCD6IPP2, ZNF99, SPCS2P4,
RBMS3, PDE4C, NOS2P3, RP11-64K7.1, RUNX1T1, ACTG1P11, ACTG1P2, RP5-859M6.1, UPB1, CYP3A43, LYL1, AC110926.4, CDH7, RP11-566K19.12, SEC22B, MAP3K15, DDX25, BCL2L15, FKBP1C, CCL16, NR1I3, DPYSL2, RPS3AP49, GCSHP1, PCDH11Y,
RP11-288E14.2, SVOP, SAR1A, MOBP, RP11-15G8.1, TMEM130, SIGLEC10, GPR83, RP4-701O16.5, SLC25A21, SLC3A1, SLAMF6, AC016712.1, CLEC4C, PDXDC2P, SULT1C2, NLRP12, PLEKHD1, RP11-124D2.7, IDO2, EEF1A1P8, FER1L5, FFAR2, RAP2B, RPS16P9,
TCF23, HCAR1, AC005176.2, POLN, MEFV, AP006285.1, AP006285.2, CFAP97D1, BCL2L14, SNTG1, BICC1, MYT1L, LRRC74B, ATP6V0D2, CEACAM22P, EEF1GP1, LINC03042, ADRA1A, ASB18, NPM1P33, HMGB1P39, RP11-111M22.2, AC009967.3, SPIRE2, CCNB3P1,
CTD-2547L16.3, ACOXL, EEF1A1P22, CD300LG, TBXA2R, PSPN, MDS2, ARID5B, ZDHHC8BP, MTND4P30, CCDC62, GAPDHP72, KCTD19, RP1-72A23.3, GAPDHP21, KCNK3, TTC39C, TMEM263, RP11-507M3.1, CFAP74, BSND, BLOC1S3, TMSB4XP4, DMBT1L1, FAM153CP,
CTD-2542C24.2, GPR37L1, AC111200.2, PTGES3L, C2CD4A, ABHD1, ZNF554, SLC52A1, SLC25A53, RPL21P135, NPM1P5, ZIM3, FAM114A1, TMEM17, PLA2G2C, ZNF799, SLC25A5P1, STMND1, TLR10, RPS6P20, BEND2, AC009784.4, AC063976.7, DOCK8-AS1, SLIRP-OT1,
NANOGNB, NPM1P42, C6orf141, EEF1A1P28, RP11-362F19.2, MINAR2, SLC30A2, RP11-111F16.2, PRXL2C, RP11-77H9.1, YWHAQP5, PAFAH1B2, RNFT2, CSTL1, ACTG1P9, RP11-208P4.1, PPP1R27, AGBL4, RP11-339B9.1, HRG, FFAR4, DRAXIN, CRIPTO3, IARS2P1, RP11-78H18.2,
RP11-648O15.1, PRORSD1P, MTRF1LP1, SLC38A4, RP11-9D8.1, RPS27L, GAPDHP65, SLC29A4, ZNF385C, WASHC2EP, HAMP, ZNF835, PGA3, PTCHD1, CCDC158, TTC16, XKR5, PSME2P2, RP11-1016B18.1, RP1-217P22.2, RP11-153I24.5, CYP8B1, HSP90AA6P, SLC26A8, ANXA2P3,
CNEP1R1, RP11-809N15.3, AC074141.3, SLC22A11, RPL21P3, C17orf75, EEF1A1P14, STRN3, PTEN, SWSAP1, EXD1, ANXA2P1, IZUMO2, FRRS1L, NDUFV2P1, RP11-34P1.1, AC018738.2, RP11-353H3.1, TAT, DNAAF6, MORF4L1, SIGLEC8, IFITM2, EEF1A1P25, ATP1A4,
ZNF969P, CTRC, CRTAM, CAPZA1, MKRN9P, TRIM73, SMIM31, SEC14L4, RP11-114H7.1, RP11-310N16.1, SH2D6, VSIG1, GAPDHP71, MIR1915HG, EXOC3L2, RSPH10B2, NPFFR1, C8orf44, AGXT, NAP1L6P, EEF1A1P38, FTLP2, EAPP, AOX2P, CNR2,
ONECUT3, MTCO1P25, RP11-85G20.2, CFL2, DAND5, ZNF713, APOC1P1, ADGRD2, ANKRD62, MS4A10, SKP1, TMPRSS11BNL, SYP, STRC, SIGLEC11, AICDA, RP11-611O2.3, NPHS1, RP11-146N23.1, PEAK3, WBP2NL, IFT20, OR51E2, CDH17, RP11-553P9.1,
OAZ3, MTCO3P21, POU5F1B, TLCD3B, SPIB, LPO, FLJ42102, PDE11A, AC010886.2, TSPYL1, GAPDHP64, TPTE2P2, CFI, CFAP299, IAH1, RP11-175P13.3, RPL21P10, CSNK1A1, CYP1A2, RP11-347C12.3, VENTXP4, CDC20B, AL354828.1, AC005281.1, CCDC28B

Transcription factor: ZNF610 (zinc finger protein 610)
